Zdhhc5
Mus musculus, miEAA, miRTarBase mature

microRNAs (6):
mmu-miR-124-3p mmu-miR-1958 mmu-miR-329-3p mmu-miR-362-3p mmu-miR-466i-3p mmu-miR-541-5p
